# dorsal spinal cord interneuron anterior axon guidance

Organism: Danio rerio
Source: Gene Ontology annotations
Aspect: biological process
Evidence codes: ISS sequence or structural similarity

The process in which the migration of an axon growth cone of a dorsal spinal cord interneuron is directed to a specific target site in the anterior direction along the anterior-posterior body axis in response to a combination of attractive and repulsive cues. The anterior-posterior axis is defined by a line that runs from the head or mouth of an organism to the tail or opposite end of the organism.

Genes annotated directly (1):
- lhx9 (LIM homeobox 9): involved in, ISS

Identifier: GO:0097380
Parent terms: is a anterior/posterior axon guidance; is a dorsal spinal cord interneuron axon guidance
